Organism: Mus musculus
Source: miEAA, miRTarBase mature

microRNAs (37):
mmu-miR-144-3p, mmu-miR-148a-3p, mmu-miR-216a-5p, mmu-miR-669m-5p, mmu-miR-21a-5p, mmu-miR-696, mmu-miR-217-5p, mmu-miR-410-3p, mmu-miR-26a-5p, mmu-miR-152-3p, mmu-miR-17-5p, mmu-miR-369-3p, mmu-miR-3473a, mmu-miR-301a-3p, mmu-miR-494-3p, mmu-miR-18a-5p, mmu-miR-335-3p, mmu-miR-214-3p, mmu-miR-374b-5p, mmu-miR-344d-3p, mmu-miR-568, mmu-miR-466q, mmu-miR-486a-5p, mmu-miR-20a-5p, mmu-miR-365-3p,
mmu-miR-687, mmu-miR-466m-5p, mmu-miR-466h-5p, mmu-miR-205-5p, mmu-miR-23a-5p, mmu-miR-344e-3p, mmu-miR-499-5p, mmu-miR-19b-3p, mmu-miR-19a-3p, mmu-miR-466j, mmu-miR-466f-5p, mmu-miR-26b-5p

microRNA set: Pten
